microRNA set: CD40 receptor complex
Species: Homo sapiens
Database: miEAA, miRPathDB GO Cellular component mature

microRNAs (1):
- hsa-miR-34a-5p
